Gene list: Armadillo repeat-containing domain
Species: Homo sapiens
Database: Enrichr library InterPro Domains 2019
Set type: genes whose proteins contain a domain or belong to a family
Resource: https://www.ebi.ac.uk/interpro/

Genes (10):
ARMCX5, ARMCX6, GPRASP1, ARMCX2, ARMCX1, ARMCX3, ARMC12, ARMC10, GPRASP2, GPRASP3
